PD243300
Homo sapiens, Probes & Drugs

Targets (4):
- HTR1A (5-hydroxytryptamine receptor 1A): biochemical pActivity 7.43
- HTR2A (5-hydroxytryptamine receptor 2A): biochemical pActivity 5.79
- HTR6 (5-hydroxytryptamine receptor 6): cellular pActivity 5.67
- HTR7 (5-hydroxytryptamine receptor 7): cellular pActivity 7.05
